microRNA set: chr5 2634905 2641674
Species: Arabidopsis thaliana
Database: miEAA, miRBase Cluster precursor

microRNAs (2):
ath-MIR834, ath-MIR162a
